# dopamine uptake involved in synaptic transmission

Organism: Caenorhabditis elegans
Source: Gene Ontology annotations
Aspect: biological process
Evidence codes: IBA biological aspect of ancestor; IDA direct assay

The directed movement of dopamine into a presynaptic neuron or glial cell. In this context, dopamine is a catecholamine neurotransmitter and a metabolic precursor of noradrenaline and adrenaline.

Genes annotated directly (1):
- dat-1 (Sodium-dependent dopamine transporter): involved in, IDA PMID:15520385; IDA PMID:9765501; IBA

Identifier: GO:0051583
Synonyms: dopamine import involved in synaptic transmission; dopamine reuptake involved in synaptic transmission
Parent terms: is a dopamine uptake; is a neurotransmitter reuptake; part of synaptic transmission, dopaminergic
